Human immunodeficiency virus type 1 (ELI ISOLATE): curated Gene Ontology annotations
Source: UniProt-GOA
Evidence codes: IEP expression pattern; IPI physical interaction; ISS sequence or structural similarity

regulatory region RNA binding (molecular function, GO:0001069)
- tat (Protein Tat): enables, IPI with RNAcentral:URS000071DF2D_576904 PMID:10206951

host cell plasma membrane (cellular component, GO:0020002)
- gag (Gag polyprotein): located in, ISS
- env (Envelope glycoprotein gp160): located in, ISS

virion membrane (cellular component, GO:0055036)
- gag: located in, ISS

clathrin-dependent endocytosis of virus by host cell (biological process, GO:0075512)
- env: involved in, ISS

fusion of virus membrane with host plasma membrane (biological process, GO:0019064)
- env: involved in, ISS

viral gene expression (biological process, GO:0019080)
- tat: involved in, IEP PMID:10206951

viral protein processing (biological process, GO:0019082)
- env: involved in, ISS

virion attachment to host cell (biological process, GO:0019062)
- env: involved in, ISS
